Organism: Mus musculus
Source: TFLink, small-scale evidence

Targets (1):
- Itgb3 (integrin beta 3): inferred by curator [TRRUST]; PMID 11241672, 29087512

Transcription factor: Il4 (interleukin 4)
